# developmental and epileptic encephalopathy 2

Organism: Homo sapiens
Source: Rat Genome Database disease ontology annotations
Evidence codes: EXP inferred from experiment; IAGP association of genotype and phenotype; ISS sequence or structural similarity

A developmental and epileptic encephalopathy characterized by X-linked dominant inheritance of seizure onset in the first months of life, intellectual disability, and poor motor control that has material basis in mutation in the CDKL5 gene on chromosome Xp22.

Genes annotated directly (4):
- ATP6V1A (ATPase H+ transporting V1 subunit A): IAGP from ClinVar PMID:25741868
- CDKL5 (cyclin dependent kinase like 5): EXP from CTD; IAGP from ClinVar; IAGP from OMIM; 23 more | severity, IAGP PMID:22678952
- MECP2 (methyl-CpG binding protein 2): IAGP from ClinVar PMID:25741868
- SNAP25 (synaptosome associated protein 25): IAGP from ClinVar PMID:25741868

Identifier: DOID:0080467
Synonyms: atypical Rett Syndrome, CDKL5-related; CDKL5-RELATED DISORDER; DEE2; early infantile epileptic encephalopathy 2; EIEE2; ISSX2
Parent terms: is a early infantile epileptic encephalopathy; is a X-linked dominant disease; is a developmental and epileptic encephalopathy; is a Rett syndrome
